# spinocerebellar ataxia type 15/16

Organism: Homo sapiens
Source: GenCC gene-disease validity submissions

Genes (1):
- ITPR1 (inositol 1,4,5-trisphosphate receptor type 1): strong (autosomal dominant, Labcorp Genetics (formerly Invitae)) PMID:17590087 PMID:20082166; supportive (autosomal dominant, Orphanet); strong (autosomal dominant, PanelApp Australia) PMID:27108797 PMID:29169895

Identifier: MONDO:0011694
